Organism: Homo sapiens
Source: Enrichr library DisGeNET
Set type: genes associated with a disease
Resource: https://www.disgenet.org

Genes (12):
- GRIP1 (glutamate receptor interacting protein 1)
- ROR2 (ROR family WNT receptor 2)
- FZD2 (frizzled class receptor 2)
- NXN (nucleoredoxin)
- FREM2 (FRAS1 related extracellular matrix 2)
- DVL3 (dishevelled segment polarity protein 3)
- OFD1 (OFD1 centriole and centriolar satellite protein)
- MCTP2 (multiple C2 and transmembrane domain containing 2)
- WNT5A (Wnt family member 5A)
- FRAS1 (Fraser extracellular matrix complex subunit 1)
- DVL1 (dishevelled segment polarity protein 1)
- C2CD3 (C2 domain containing 3 centriole elongation regulator)

Set: Bifid tongue
